Organism: Candida dubliniensis CD36
Source: Gene Ontology annotations
Aspect: molecular function
Evidence codes: IEA electronic annotation

Genes annotated directly (3):
- CD36_73550 (proteinase B): enables, IEA
- CD36_24100 (ubiquitin-specific protease): enables, IEA
- KEX2 (kexin): enables, IEA

Further genes annotated to more specific terms (32):
AFG3, APR1, CD36_15640, CD36_21240, CD36_25750, CD36_25760, CD36_25990, CD36_61580, CD36_71760, CD36_85340, DAP2, IMP1, IMP2, MCA1, PIM1, PRB1, PRE2, PRE3, PUP1, RBD1, RIM13, SAP1, SAP10, SAP2, SAP3,
SAP30, SAP4, SAP7, SAP8, SAP98, SAP99, YME1

GO term: endopeptidase activity
Catalysis of the hydrolysis of internal, alpha-peptide bonds in a polypeptide chain.
Identifier: GO:0004175
Parent terms: is a peptidase activity
Child terms with annotated genes: aspartic-type endopeptidase activity (11); cysteine-type endopeptidase activity (2); metalloendopeptidase activity (4); serine-type endopeptidase activity (12); threonine-type endopeptidase activity (3)
